Relations of Homo sapiens ATXN7L3 in curated interaction databases, through Pathway Commons

ATXN7L3 interacts with AK6 (IntAct) [PMID 28514442]; APP (BioGRID) [PMID 21244100]; ATXN7 (IntAct/BioGRID) [PMID 18206972, 19843541, 21746879, 24981860, 26186194, 27601583 and 2 more]; ATXN7L1 (IntAct/BioGRID) [PMID 24981860, 26186194, 28514442, 33961781]; ATXN7L2 (IntAct/BioGRID) [PMID 24981860, 26186194, 28514442, 33961781]; ENY2 (IntAct/BioGRID) [PMID 18206972, 24981860, 26186194, 27601583, 28514442, 32296183 and 2 more]; ESR1 (IntAct/BioGRID) [PMID 31527615]; H2AC20 (BioGRID) [PMID 21746879]; H2BC21 (BioGRID) [PMID 21746879]; H3C13 (IntAct/BioGRID) [PMID 24981860]; H3C14 (IntAct/BioGRID) [PMID 24981860]; H3C15 (IntAct/BioGRID) [PMID 24981860]; H4C1 (BioGRID) [PMID 30804502]; H4C11 (BioGRID) [PMID 30804502]; H4C12 (BioGRID) [PMID 30804502]; H4C13 (BioGRID) [PMID 30804502]; H4C14 (BioGRID) [PMID 30804502]; H4C15 (BioGRID) [PMID 30804502]; H4C16 (BioGRID) [PMID 30804502]; H4C2 (BioGRID) [PMID 30804502]; H4C3 (BioGRID) [PMID 30804502]; H4C4 (BioGRID) [PMID 30804502]; H4C5 (BioGRID) [PMID 30804502]; H4C6 (BioGRID) [PMID 30804502]; H4C8 (BioGRID) [PMID 30804502].
ATXN7L3 interacts with H4C9 (BioGRID) [PMID 30804502]; KAT2A (IntAct/BioGRID) [PMID 18206972, 19114550, 21746879, 24981860, 26186194, 27601583 and 3 more]; KAT2B (IntAct/BioGRID) [PMID 24981860, 26186194, 28514442, 31753913, 33961781]; KLF6 (IntAct/BioGRID) [PMID 35140242]; MRPL58 (IntAct/BioGRID) [PMID 24981860]; MYC (IntAct/BioGRID) [PMID 35140242]; PALB2 (BioGRID) [PMID 31685642]; PICK1 (IntAct/BioGRID/HPRD) [PMID 16713569]; SECISBP2 (IntAct/BioGRID/HPRD) [PMID 16713569]; SERTAD1 (IntAct/BioGRID/HPRD) [PMID 16713569]; SGF29 (IntAct/BioGRID) [PMID 19114550, 20850016, 24981860, 26186194, 27601583, 28514442 and 1 more]; SIRT1 (BioGRID) [PMID 23382074]; SLC4A1AP (IntAct/BioGRID) [PMID 24981860]; SUPT20H (IntAct/BioGRID) [PMID 19114550, 24981860, 26186194, 27601583, 28514442, 33961781]; SUPT3H (IntAct/BioGRID) [PMID 18206972, 24981860, 26186194, 27601583, 28514442, 33961781]; SUPT7L (IntAct/BioGRID) [PMID 24981860, 26186194, 27601583, 28514442, 33961781]; TADA1 (IntAct/BioGRID) [PMID 24981860, 26186194, 27601583, 28514442, 33961781]; TADA2B (IntAct/BioGRID) [PMID 24981860, 26186194, 27601583, 28514442, 33961781]; TADA3 (IntAct/BioGRID) [PMID 24981860, 26186194, 27601583, 28514442, 33961781]; TAF10 (IntAct/BioGRID) [PMID 18206972, 19114550, 24981860, 27601583, 28514442]; TAF12 (IntAct/BioGRID) [PMID 24981860, 26186194, 27601583, 28514442, 33961781]; TAF5L (IntAct/BioGRID) [PMID 18206972, 24981860, 26186194, 27601583, 28514442, 33961781]; TAF6L (IntAct/BioGRID) [PMID 24981860, 27601583, 33961781]; TAF9 (IntAct/BioGRID) [PMID 24981860, 26186194, 27601583, 28514442, 33961781]; TAF9B (IntAct/BioGRID) [PMID 24981860, 26186194, 27601583, 28514442, 33961781].
ATXN7L3 interacts with TBCC (BioGRID) [PMID 33961781]; TRRAP (IntAct/BioGRID) [PMID 18206972, 19114550, 24981860, 26186194, 27601583, 28514442 and 2 more]; TSKS (BioGRID) [PMID 33961781]; TUBA1B (IntAct/BioGRID) [PMID 24981860]; UBC (BioGRID) [PMID 29576527]; UCHL3 (IntAct/BioGRID/HPRD) [PMID 16713569]; USP11 (IntAct/BioGRID) [PMID 24981860]; USP22 (IntAct/BioGRID) [PMID 18206972, 19114550, 19615732, 23382074, 24981860, 26186194 and 5 more]; USP27X (IntAct/BioGRID) [PMID 24981860, 26186194, 28514442, 33961781]; USP51 (IntAct/BioGRID) [PMID 24981860, 33961781]; USP6 (IntAct/BioGRID/HPRD) [PMID 16713569].
ATXN7L3 is affected by zinc atom (IntAct) [PMID 9603525, 10373431, 10591645, 11406595, 11564863, 14681455 and 12 more].
ATXN7L3 is in a complex with ADA (CORUM) [PMID 26468280]; ATXN7 (IntAct/CORUM) [PMID 9603525, 10373431, 10591645, 11406595, 11564863, 14681455 and 13 more]; ATXN7L1 (CORUM) [PMID 26468280]; ATXN7L2 (CORUM) [PMID 26468280]; ENY2 (IntAct/CORUM) [PMID 9603525, 10373431, 10591645, 11406595, 11564863, 14681455 and 13 more]; KAT2A (IntAct/CORUM) [PMID 9603525, 10373431, 10591645, 11406595, 11564863, 14681455 and 15 more]; KAT2B (IntAct) [PMID 11564863, 14681455, 15115762, 18206972, 18250150, 18936164 and 8 more]; SAP130 (CORUM) [PMID 18838386]; SF3B3 (IntAct) [PMID 11564863, 14681455, 15115762, 18206972, 18250150, 18936164 and 8 more]; SF3B5 (IntAct) [PMID 11564863, 14681455, 15115762, 18206972, 18250150, 18936164 and 8 more]; SGF29 (IntAct/CORUM) [PMID 11564863, 14681455, 15115762, 18206972, 18250150, 18838386 and 10 more]; SUPT20H (IntAct/CORUM) [PMID 11564863, 14681455, 15115762, 18206972, 18250150, 18838386 and 10 more]; SUPT3H (IntAct/CORUM) [PMID 9603525, 10373431, 10591645, 11406595, 11564863, 14681455 and 14 more]; SUPT7L (IntAct/CORUM) [PMID 11564863, 14681455, 15115762, 18206972, 18250150, 18838386 and 10 more]; TADA1 (IntAct/CORUM) [PMID 11564863, 14681455, 15115762, 18206972, 18250150, 18838386 and 9 more]; TADA2B (IntAct/CORUM) [PMID 11564863, 14681455, 15115762, 18206972, 18206973, 18250150 and 11 more]; TADA3 (IntAct/CORUM) [PMID 9603525, 10373431, 10591645, 11406595, 11564863, 14681455 and 15 more]; TAF10 (IntAct/CORUM) [PMID 9603525, 10373431, 10591645, 11406595, 11564863, 14681455 and 15 more]; TAF12 (IntAct/CORUM) [PMID 9603525, 10373431, 10591645, 11406595, 11564863, 14681455 and 14 more]; TAF2 (IntAct) [PMID 9603525, 10373431, 10591645, 11406595, 14681455, 15115762 and 2 more]; TAF4 (IntAct) [PMID 9603525, 10373431, 10591645, 11406595, 14681455, 15115762 and 2 more]; TAF5 (IntAct) [PMID 9603525, 10373431, 10591645, 11406595, 14681455, 15115762 and 2 more]; TAF5L (IntAct/CORUM) [PMID 9603525, 10373431, 10591645, 11406595, 11564863, 14681455 and 14 more]; TAF6 (IntAct) [PMID 9603525, 10373431, 10591645, 11406595, 14681455, 15115762 and 2 more]; TAF6L (IntAct/CORUM) [PMID 11564863, 14681455, 15115762, 18206972, 18250150, 18838386 and 10 more].
ATXN7L3 is in a complex with TAF7 (IntAct) [PMID 9603525, 10373431, 10591645, 11406595, 14681455, 15115762 and 2 more]; TAF9 (IntAct/CORUM) [PMID 9603525, 10373431, 10591645, 11406595, 11564863, 14681455 and 14 more]; TAF9B (CORUM) [PMID 18206973, 26468280]; TRRAP (IntAct/CORUM) [PMID 9603525, 10373431, 10591645, 11406595, 11564863, 14681455 and 15 more]; USP22 (IntAct/CORUM) [PMID 9603525, 10373431, 10591645, 11406595, 11564863, 14681455 and 15 more].